Organism: Homo sapiens
Source: ChEA3, GTEx co-expression library
Content: the 300 genes whose expression follows the factor's most closely across GTEx samples

Co-expressed genes (300):
SENP1, NUP98, TPR, TRIP12, KATNA1, USP42, RBM44, ZNF677, ARID2, NUP155, TBP, RNF139, ALMS1, ANKAR, ST7L, IHO1, KIF27, AKR1E2, GMPS, G2E3, EID3, CNTRL, ZNF829, RNF38, ZFP91,
TLK2, ATRIP, MLLT10, CEP350, KIAA0586, UIMC1, SPDYA, JHY, BRAP, NAA11, SLC6A16, DDX43, HCFC2, IPO5, ANKLE2, ARIH1, YBX1, DDX20, DBF4, RNF138, MED26, DCAF1, FAM228A, LYAR, SPESP1,
ZC3H14, CEP162, CATSPERE, SMC3, WDR53, SWT1, FANCM, GLB1L, KRABD1, USP37, ZNF473, R3HCC1L, KDM5B, SYCE2, CAPN11, COIL, MEX3C, NUP188, RNFT1, NUP210L, TEX14, MDC1, CUL1, ZFAND4, CCDC158,
RBM46, SPATA22, PIWIL2, MRGBP, USP1, SHCBP1L, SLC9B1, PCM1, CEP112, TMF1, RNF32, ADAM32, ZNF766, CCT6B, TKTL2, POLR3C, ACR, TBL2, HSF5, DDX4, TEX56P, LRRIQ3, RNF168, TERB1, GIGYF2,
MYO9A, HORMAD1, PPM1G, LINC01206, ZPBP2, IQUB, USP44, KDM4D, HSF2BP, SLC25A31, REDIC1, GPR135, ADAM2, MEIOC, REXO5, NUP214, PIWIL1, PACRGL, CNTD1, H2AJ, BRDT, TEX30, BAG5, BOLL, IFT122,
WDR87, RNF17, SAP130, RBMXL2, PSMA8, ZNF541, PABPC3, CATSPERT, STK31, PROSER3, TPP2, TDRD10, C5orf47, SPATA6, LCA5L, CUL3, AURKC, LDHC, ASZ1, TERB2, TMEM225B, SPMIP4, ZPBP, ATP8B5P, LINC00837,
DNM1P46, DCAF5, FKBP6, SYCP2, SIRT1, SYCP3, C5orf58, CEP85L, RGS22, POM121L2, LDHAL6B, TXNRD3, TBCCD1, TCAM1P, PHF7, DAZL, DNAH8, CCDC62, SLCO6A1, TSSK4, AGBL5, SF3A1, HDGFL1, MOV10L1, ANKRD7,
RPL39L, PLAAT5, HORMAD2, MAEL, GEMIN4, PAPOLB, EP400P1, DMRTB1, MROH2B, FAM225B, ADAM30, SAYSD1, ADAM18, CCDC192, TMPRSS12, KDM1A, KRT18P55, FAM186B, UBE2L5, MORC2-AS1, LINC00879, PRPS1L1, C9orf43, TPD52L3, PPP3R2,
SYCP1, TUBA3C, PFN4, MYADML, ODF2, PPM1D, CCDC172, USP29, ACRBP, DNAAF8, EXD1, ADAD1, MGAT4D, CCDC42, EFCAB5, KLHL10, SMC1B, LINC02367, DMRTC2, SLC25A3P1, RPGRIP1, VCF1, PHF13, SPATA16, DYDC1,
DNHD1, ACTRT3, INCA1, CCDC110, SOX30, TDRD1, APH1B, CNOT10, ZBTB20, GKAP1, CCDC116, TTC21A, MEIOB, SETX, C1orf94, AGBL3, FAM76B, SPINK2, LINC00654, GK2, PP2D1, CCDC7, DCAF4L2, H3-5, ZNF646,
YBX2, CCDC89, RNF113B, PKDREJ, ARHGAP28, TESMIN, PPP1R2B, NKAPL, STAG3, LINC00466, C18orf54, MORC1, ZCCHC14, KCTD19, LINC02901, CALR3, GTSF1, CATSPERG, SPATA8, CCDC83, KIF4B, LINC00905, CCDC87, ADAM29, BTG4,
IFT56, PDHA2, RNF126P1, C18orf63, LINC00661, MAJIN, SPATA9, WDR62, TTC29, IFT74, PIH1D2, SPACA1, DSCR8, C2orf42, IL13, CATSPERD, ROPN1, C1orf167, BOD1L2, LEF1-AS1, CHCT1, RPL10L, LRWD1, ZNF574, IQCN

Transcription factor: AHCTF1 (AT-hook containing transcription factor 1)
